Gene set: SKMEL5
Species: Homo sapiens
Database: Enrichr library NCI-60 Cancer Cell Lines
Set type: genes highly expressed in a cancer cell line relative to other lines
Resource: http://biogps.org/downloads/

Genes (354):
PLD1, MED9, BCAN, PBXIP1, RNF139, LRPAP1, MERTK, EXOSC4, ATOX1, ZNF394, ATP6V0A4, ACACB, MTDH, PODXL2, HBP1, IFT81, IL1RAP, RIPK4, ABCA8, TECPR2, HOXD1, MFSD12, FAM222B, SLC25A13, POGLUT1,
PRICKLE3, CHN2, SRRD, A2M, MINAR1, FARP2, PROS1, SYNGR1, NARS2, LARGE1, SLC67A1, SPR, FGF4, PCGF1, SLC8A1, ABHD6, ABHD14A, SAMM50, SEPTIN9, CST2, KLHL22, FABP7, NNT, CTSZ, TTLL7,
SLC1A4, WASHC5, SLC19A2, H3C6, CAST, NME5, SLC6A15, TYR, HUS1, L1CAM, CTTN, SLC31A1, PRKAR1A, PI15, HTN3, CA8, SDCBP, BBS4, RETREG1, EIF4A3, MRPL35, PIR, MCOLN1, PYGB, HSD17B14,
GPHN, AMDHD2, DCT, DECR1, SLC23A2, TBC1D16, PILRB, EXOC7, GYG2, HADHA, SLC45A2, CBX4, CDK5RAP2, APC, SACM1L, SEMA5A, ACSL3, TCFL5, KCNAB2, OSBPL10, PLEKHF2, RNF13, VGF, THEMIS2, MYO9B,
SOX10, GREB1, EDNRB, WASL, PAM, TIMP2, BIN3, LYSET, CREM, CPN1, PARVB, TPP1, USP6NL, DNAJB9, CTNS, TBC1D22A, GJB1, CREBL2, PARN, WDR91, UBR5, UGCG, NCALD, KIAA0319L, ATP11A,
OLIG2, RNPEPL1, TNFAIP3, CNPY2, CLN5, UPP1, GPM6B, LUM, BAHCC1, SMG8, ENTPD6, TMCC2, QPCT, SLC11A2, SPATS2, SNCA, BFAR, MYO10, WIPI1, NPLOC4, CDC16, UBE2Q1, MITF, GRAMD4, SYNJ1,
TMEM255A, TMEM147, GEMIN8, HERC1, SLC5A4, CDH12, DAB2, FBLN5, H2AC6, AGA, NAV2, NR4A3, LRP4, PPM1H, CYB5R1, GBA1LP, TRIM38, STX7, SCLY, CLCN7, CAPN3, ATP6V1G1, DERA, PATZ1, KCNS3,
TMEM53, ITGA7, MLANA, HTN1, SERPINF1, PTDSS2, IGBP1, FGF14, BACE2, TRAPPC9, WDR25, GM2A, NCOA2, METTL9, SLC16A6, HMG20B, TOM1, HAS2, S100A1, ACOX1, SNPH, SPCS1, GRAMD1B, PTRH2, ATP6V1C1,
TUBB4A, FAM53B, MTNAP1, TMEM268, SSH1, TRIM45, SCAMP3, WWP1, JMJD6, INPP5F, THADA, SLC35D2, OXLD1, RBM48, PLAAT1, SCD, AFG3L2, OR7E156P, LOC100129503, DHCR7, RNF121, SLC61A1, OSGIN1, TRPV2, SHTN1,
ASB4, CACNA1H, SLC33A1, FASTKD4, ZFYVE26, LY6E, BPHL, SEPTIN4, CPVL, BBS9, MKRN1, INPP4B, TCN1, PLP1, CST1, DUSP10, CNTN1, HPS5, MAP2K5, CDK2, MAGEL2, ATM, HS1BP3, LUZP4, DYNC1I1,
ST7, TMEM94, HPS4, SPRR2B, RANBP10, RNF144A, C21orf91, GORASP1, SCARB1, DYNC1LI2, GHR, NAT9, DVL2, DSTYK, WFDC1, ATP6V1H, TMC6, MREG, WBP2, GPR143, ADIPOR1, GPC5, IGHMBP2, RAB29, ZFYVE16,
ST6GALNAC2, CEP68, PARP8, P2RX4, INPPL1, PLEKHB1, GGA2, SLCO5A1, STOM, PKD1L1-AS1, TMBIM4, DBNDD1, TYRO3, GSTO1, RRAGD, RAB6B, TCTN3, PMEL, AP5Z1, SULT1C2, CYB5R2, HDDC2, PLXNC1, ABCA5, RNMT,
RHCG, ACSL1, WARS1, SUCLG1, GRINA, SCGB1D2, ICOS, PLEKHA5, ADCY2, PNPLA3, LZTS1, GDPD5, MPV17, RXYLT1, TPPP, UBL3, ANKRD6, CHL1, RAB38, CAMK2B, CBX8, RAB5B, CDS2, RGS20, B3GAT3,
TDRD7, PPARGC1A, TMED10, SMUG1, TYW2, TMED3, MAD2L1BP, FGFR2, GAA, RNFT1, MAX, TNFRSF14, PCLO, CTSA, G3BP2, NECAB3, OCA2, IL6R, SGSH, TYRP1, SRPX, ST3GAL6, BTD, ASAH1, LGALS3BP,
SLC17A7, SMPDL3A, ZFTRAF1, GNPTAB
